Organism: Mus musculus
Source: CellMarker 2.0
Tissue: Pancreas
Condition: Pancreatic Cancer

Marker genes (5):
- Adgre1 (adhesion G protein-coupled receptor E1): reported as F4/80; experiment (PMID 35245687)
- Itgam (integrin alpha M): experiment (PMID 35245687)
- Ly6c1 (lymphocyte antigen 6 family member C1): experiment (PMID 35245687)
- Ly6g (lymphocyte antigen 6 family member G): experiment (PMID 35245687)
- Ptprc (protein tyrosine phosphatase receptor type C): experiment (PMID 35245687)

Cell type: Myeloid derived suppressor cell (MDSC), Pancreas, Pancreatic Cancer
Cell Ontology: CL:0000889
Papers: Extrinsic KRAS Signaling Shapes the Pancreatic Microenvironment Through Fibroblast Reprogramming. Cellular and molecular gastroenterology and hepatology 2022 (PMID 35245687)
